# PMC2856528 F1

Organism: Homo sapiens
Source: Enrichr library PFOCR Pathways 2023
Set type: genes read from a pathway figure of a published paper
Resource: https://pfocr.wikipathways.org/

Genes (10):
C1R, C1RA, C1RB, C1S, C1S1, C1S2, C2, C3, C4A, C4B

Study: PMC2856528
